collagen biosynthetic process (GO:0032964)
Homo sapiens, miEAA, GO Annotations indirect mature

microRNAs (171):
hsa-miR-1-3p, hsa-miR-1184, hsa-miR-122-5p, hsa-miR-1226-3p, hsa-miR-1233-5p, hsa-miR-124-3p, hsa-miR-1249-5p, hsa-miR-1253, hsa-miR-125a-3p, hsa-miR-1273h-5p, hsa-miR-129-5p, hsa-miR-1301-3p, hsa-miR-1303, hsa-miR-133a-3p, hsa-miR-137-3p, hsa-miR-143-3p, hsa-miR-145-5p, hsa-miR-149-3p, hsa-miR-149-5p, hsa-miR-155-5p, hsa-miR-1587, hsa-miR-1827, hsa-miR-185-5p, hsa-miR-20a-5p, hsa-miR-2278,
hsa-miR-2392, hsa-miR-2467-3p, hsa-miR-25-3p, hsa-miR-2681-5p, hsa-miR-26b-5p, hsa-miR-29a-3p, hsa-miR-29b-1-5p, hsa-miR-29b-3p, hsa-miR-29c-3p, hsa-miR-3064-5p, hsa-miR-3065-3p, hsa-miR-30b-3p, hsa-miR-30c-1-3p, hsa-miR-30c-2-3p, hsa-miR-3122, hsa-miR-3150b-3p, hsa-miR-3163, hsa-miR-3192-5p, hsa-miR-32-5p, hsa-miR-331-3p, hsa-miR-335-5p, hsa-miR-34a-3p, hsa-miR-3605-5p, hsa-miR-3609, hsa-miR-3617-3p,
hsa-miR-3619-3p, hsa-miR-3620-5p, hsa-miR-363-3p, hsa-miR-363-5p, hsa-miR-3652, hsa-miR-3665, hsa-miR-367-3p, hsa-miR-3689a-3p, hsa-miR-3689b-3p, hsa-miR-3689c, hsa-miR-383-3p, hsa-miR-3911, hsa-miR-3913-5p, hsa-miR-3934-5p, hsa-miR-3942-3p, hsa-miR-3978, hsa-miR-412-3p, hsa-miR-421, hsa-miR-424-3p, hsa-miR-4251, hsa-miR-4257, hsa-miR-4306, hsa-miR-4324, hsa-miR-4428, hsa-miR-4430,
hsa-miR-4433b-3p, hsa-miR-4434, hsa-miR-4454, hsa-miR-4455, hsa-miR-4468, hsa-miR-4492, hsa-miR-4498, hsa-miR-4505, hsa-miR-450a-1-3p, hsa-miR-4516, hsa-miR-4524a-3p, hsa-miR-4533, hsa-miR-4644, hsa-miR-4656, hsa-miR-4660, hsa-miR-4675, hsa-miR-4728-5p, hsa-miR-4736, hsa-miR-4741, hsa-miR-4747-5p, hsa-miR-4776-5p, hsa-miR-4779, hsa-miR-4784, hsa-miR-4786-3p, hsa-miR-4800-5p,
hsa-miR-5001-5p, hsa-miR-5008-5p, hsa-miR-503-5p, hsa-miR-5047, hsa-miR-5091, hsa-miR-516a-3p, hsa-miR-516b-3p, hsa-miR-5192, hsa-miR-5196-5p, hsa-miR-539-5p, hsa-miR-543, hsa-miR-548ah-5p, hsa-miR-5586-3p, hsa-miR-5699-5p, hsa-miR-5703, hsa-miR-5739, hsa-miR-5787, hsa-miR-6077, hsa-miR-6504-5p, hsa-miR-6513-5p, hsa-miR-6515-5p, hsa-miR-6731-5p, hsa-miR-6745, hsa-miR-6747-5p, hsa-miR-6752-5p,
hsa-miR-6758-5p, hsa-miR-6760-5p, hsa-miR-6770-5p, hsa-miR-6778-5p, hsa-miR-6779-5p, hsa-miR-6780a-5p, hsa-miR-6785-5p, hsa-miR-6788-5p, hsa-miR-6797-5p, hsa-miR-6799-5p, hsa-miR-6804-5p, hsa-miR-6808-5p, hsa-miR-6814-5p, hsa-miR-6825-5p, hsa-miR-6829-5p, hsa-miR-6842-3p, hsa-miR-6842-5p, hsa-miR-6847-5p, hsa-miR-6856-5p, hsa-miR-6878-5p, hsa-miR-6880-5p, hsa-miR-6883-5p, hsa-miR-6888-5p, hsa-miR-6893-5p, hsa-miR-6894-5p,
hsa-miR-7-5p, hsa-miR-7106-5p, hsa-miR-7110-5p, hsa-miR-7114-5p, hsa-miR-7154-3p, hsa-miR-7162-5p, hsa-miR-744-5p, hsa-miR-762, hsa-miR-764, hsa-miR-765, hsa-miR-766-5p, hsa-miR-7847-3p, hsa-miR-8085, hsa-miR-874-5p, hsa-miR-877-3p, hsa-miR-887-5p, hsa-miR-892b, hsa-miR-92a-3p, hsa-miR-92b-3p, hsa-miR-940, hsa-miR-98-5p
